rectum (part 3 of 3)
Sus scrofa, TISSUES (Jensen lab), experiments channel; confidence from 1 to 5

The terminal part of the intestine from the sigmoid flexure to the anus.

Identifier: BTO:0001158
Parent terms: part of large intestine; part of colorectum
Aspect: BrendaTissueOBO

Genes annotated directly: confidence 1, Array, continued:
PCBD1, PCBP4, PCCA, PCCB, PCDH15, PCDH7, PCDH9, PCF11, PCGF2, PCGF5, PCK1, PCM1, PCMT1, PCNX1, PCNX4, PCOLCE, PCSK1N, PCSK5, PCSK6, PCSK7, PCYT1A, PDAP1, PDCD11, PDCD4, PDCD5,
PDCL, PDCL3, PDE1A, PDE3A, PDE4B, PDE6D, PDE9A, PDGFC, PDGFD, PDGFRL, PDIK1L, PDK1, PDK3, PDLIM3, PDLIM5, PDP1, PDPK1, PDPN, PDPR, PDS5B, PDSS1, PDSS2, PDXK, PDZD8, PEA15,
PEAK1, PEBP1, PECAM1, PECR, PEDS1, PEG3, PELI2, PELO, PEMT, PEPD, PERM1, PES1, PEX1, PEX19, PEX5, PFAS, PFKFB2, PFKFB3, PFKL, PFN1, PGAP6, PGD, PGM1, PGM2, PGM2L1,
PGP, PGRMC1, PGS1, PHACTR2, PHACTR3, PHB1, PHB2, PHC3, PHETA1, PHETA2, PHEX, PHF11, PHF19, PHF2, PHKA1, PHKA2, PHLDA1, PHLDA2, PHLPP1, PHRF1, PHTF2, PHYHIPL, PI15, PI16, PI4K2A,
PI4KA, PI4KB, PIGA, PIGB, PIGC, PIGN, PIGO, PIGP, PIGT, PIGU, PIK3AP1, PIK3C2B, PIK3R5, PIM1, PINX1, PIP4K2A, PIP4K2C, PIP4P1, PIP5K1A, PIP5KL1, PISD, PITPNA, PITPNM2, PITPNM3, PJA2,
PKD2, PKIA, PKIB, PKP4, PLA1A, PLA2G2C, PLA2G3, PLA2G7, PLA2R1, PLAC9, PLAGL1, PLBD2, PLCB1, PLCE1, PLCH1, PLD1, PLEC, PLEK2, PLEKHA1, PLEKHA3, PLEKHA5, PLEKHA6, PLEKHB2, PLEKHF1, PLEKHG2,
PLEKHM1, PLGRKT, PLIN1, PLIN2, PLK1, PLK4, PLOD3, PLP1, PLPBP, PLPP2, PLPP4, PLPP5, PLTP, PLXDC1, PLXNA1, PLXNA4, PLXNB1, PLXNB3, PM20D2, PMPCB, PNPLA2, PNPLA8, PNRC1, POC1B, PODXL,
POF1B, POFUT4, POGK, POGZ, POLB, POLD3, POLDIP3, POLH, POLR1D, POLR2A, POLR2B, POLR2C, POLR2G, POLR2H, POLR2M, POLR3A, POLR3C, POLR3D, POLR3GL, POLR3K, POM121C, PON2, POPDC1, POPDC2, POPDC3,
POSTN, POT1, PPARD, PPCS, PPFIBP1, PPHLN1, PPIE, PPIF, PPIG, PPIH, PPIL2, PPIL4, PPM1F, PPM1L, PPP1R12B, PPP1R12C, PPP1R15A, PPP1R15B, PPP1R3C, PPP1R7, PPP2R2A, PPP2R2C, PPP2R5A, PPP2R5C, PPP4R3A,
PPP6C, PPP6R1, PPP6R3, PPWD1, PRCC, PRDM1, PRDM4, PRDX3, PREB, PREP, PREPL, PREX1, PRIMA1, PRKAA1, PRKAG1, PRKAR2B, PRKCE, PRKCH, PRKD1, PRKD3, PRKG1, PRM1, PRMT2, PRMT5, PRNP,
PRPF39, PRPF4, PRPF40A, PRPF6, PRPH, PRPS2, PRR13, PRR14L, PRR30, PRRC2A, PRRG1, PRRT1, PRRT3, PRRX1, PRRX2, PRTFDC1, PRUNE1, PSAT1, PSIP1, PSKH1, PSMA3, PSMB3, PSMB7, PSMB9, PSMC1,
PSMC5, PSMC6, PSMD1, PSMD10, PSMD11, PSMD12, PSMD14, PSMD3, PSMD6, PSMD7, PSMD8, PSME1, PSME2, PSME4, PSMF1, PSPC1, PTAR1, PTBP2, PTCH1, PTDSS1, PTGER3, PTGES, PTGES2, PTGFRN, PTGIS,
PTI, PTPN1, PTPN12, PTPN14, PTPN21, PTPN3, PTPN4, PTPN9, PTPRA, PTPRB, PTPRD, PTPRE, PTPRG, PTPRK, PTPRS, PTPRZ1, PTTG1IP, PUF60, PUM1, PUM3, PUS1, PUS10, PUS7, PWP1, PWWP3B,
PXMP4, PYGB, PYGO1, PYROXD1, PYURF, QPRT, QRICH1, QSOX1, QTMAN, R3HDM1, RAB15, RAB19, RAB22A, RAB23, RAB25, RAB27A, RAB27B, RAB30, RAB31, RAB35, RAB3D, RAB3GAP1, RAB3GAP2, RAB40B, RAB6A,
RAB8B, RABEP1, RABGAP1L, RABGEF1, RABIF, RACGAP1, RAD18, RAD21, RAI14, RALA, RALB, RALGDS, RALGPS1, RALY, RAMP2, RAN, RANBP1, RANBP10, RANBP17, RANBP3, RANBP9, RANGAP1, RAP1GAP2, RAP2C, RAPGEF1,
RAPGEF2, RARRES2, RARS1, RASA2, RASAL2, RASEF, RASGRP1, RASGRP3, RASIP1, RASSF2, RASSF4, RASSF6, RASSF8, RB1, RBAK, RBBP5, RBBP6, RBCK1, RBKS, RBL1, RBL2, RBM10, RBM14, RBM15, RBM17,
RBM18, RBM26, RBM48, RBM5, RBM6, RBM7, RBM8A, RBMS1, RBMS2, RBPJ, RBPMS, RBPMS2, RBSN, RC3H1, RCAN3, RCBTB1, RCC2, RCN2, RCOR1, RCOR3, RCSD1, RDH11, RECK, RELCH, RELL1,
RELN, RELT, REPIN1, REPS1, REPS2, RER1, RERE, RERG, REST, RET, RETNLB, RETREG1, RETREG2, RETREG3, RETSAT, REV3L, REXO2, REXO5, RFC2, RFC3, RFC4, RFLNA, RFWD3, RFX1, RFX3,
RGL1, RGL2, RGMA, RGS1, RGS10, RGS16, RGS2, RGS4, RGS6, RHBDD1, RHEB, RHNO1, RHOA, RHOB, RHOH, RHOJ, RHOQ, RHOT1, RHPN2, RIC1, RIC3, RIC8B, RICTOR, RIDA, RIF1,
RIGI, RILPL1, RIN3, RING1, RIPK2, RIPK3, RIT1, RLF, RLIM, RMDN1, RMI2, RMP64, RNASE1, RNASEH2B, RNASET2, RNF103, RNF11, RNF111, RNF115, RNF125, RNF139, RNF144A, RNF145, RNF149, RNF152,
RNF170, RNF181, RNF19A, RNF2, RNF217, RNF224, RNF41, RNF5, RNF7, RNFT2, RNGTT, RNLS, RNPEPL1, ROBO1, ROCK1, ROMO1, ROR1, RORA, RPA3, RPE, RPF2, RPL10A, RPL13A, RPL14, RPL21,
RPL24, RPL32, RPL39, RPL7, RPLP1, RPP21, RPP30, RPP38, RPP40, RPRD1B, RPRD2, RPS2, RPS25, RPS5, RPS6KA1, RPS6KA3, RPS6KB1, RPS6KC1, RPS7, RPS8, RRAGC, RRAS, RRP15, RSC1A1, RSF1,
RSL1D1, RSPO3, RSPRY1, RSRC2, RTCB, RTF1, RTL1, RTL6, RTN4IP1, RTN4R, RTTN, RUFY2, RUNX1T1, RUNX3, RUVBL1, RWDD4, RXRB, RYBP, RYR2, S100A10, S100A6, S100G, S1PR3, SACK1A, SACM1L,
SAMD4B, SAMD8, SAP130, SAP18, SAP30BP, SAP30L, SAR1A, SARAF, SARM1, SARS1, SBDS, SBNO1, SBNO2, SCAF11, SCAF4, SCAF8, SCAI, SCAMP2, SCAMP3, SCAPER, SCARA3, SCARA5, SCARB1, SCART1, SCD,
SCD5, SCFD1, SCFD2, SCIN, SCLT1, SCLY, SCMH1, SCML1, SCN7A, SCNN1A, SCO1, SCPEP1, SCRN2, SCRN3, SCYL2, SDC2, SDC3, SDE2, SDF2, SDF4, SDK1, SEC11A, SEC11C, SEC14L1, SEC22A,
SEC22C, SEC23A, SEC23B, SEC23IP, SEC24B, SEC24C, SEC61A1, SEC61B, SECISBP2, SECISBP2L, SEL1L3, SELENBP1, SELENON, SELENOT, SEM1, SEMA3B, SEMA3C, SEMA3D, SEMA4D, SEMA4G, SEMA6A, SEMA6D, SENP1, SENP3, SENP5,
SEPTIN11, SEPTIN2, SEPTIN5, SEPTIN9, SERINC3, SERPINB1, SERPINB9, SERPINE1, SERPINE2, SERPINF1, SERPINH1, SERTAD3, SESN1, SESN3, SESTD1, SET, SETD2, SETD3, SETD5, SETDB2, SETX, SF3A1, SF3A3, SF3B4, SFMBT2,
SFRP2, SFT2D1, SFXN5, SGCA, SGCD, SGCE, SGK1, SGMS1, SGMS2, SGO2, SGPP1, SGPP2, SGSH, SGSM3, SH2B3, SH3BGRL, SH3BP2, SH3D19, SH3GLB1, SH3KBP1, SH3PXD2A, SH3PXD2B, SH3RF1, SH3YL1, SHANK1,
SHC1, SHISA5, SHISA9, SHQ1, SHTN1, SIAE, SIDT1, SIDT2, SIGIRR, SIK3, SIKE1, SIN3A, SIPA1L1, SKA2, SKAP1, SKIC2, SKIC8, SKIL, SKP2, SLA2, SLC10A3, SLC10A7, SLC12A6, SLC13A1, SLC15A2,
SLC16A10, SLC16A5, SLC17A5, SLC18A2, SLC19A1, SLC19A2, SLC1A5, SLC22A17, SLC22A23, SLC22A3, SLC25A1, SLC25A11, SLC25A12, SLC25A16, SLC25A17, SLC25A26, SLC25A27, SLC25A29, SLC25A35, SLC25A36, SLC25A38, SLC25A4, SLC25A43, SLC25A44, SLC28A3,
SLC29A1, SLC29A3, SLC2A10, SLC2A12, SLC2A13, SLC2A4, SLC2A8, SLC30A1, SLC30A10, SLC30A4, SLC30A5, SLC30A7, SLC33A1, SLC33A2, SLC35A1, SLC35A2, SLC35A3, SLC35A5, SLC35B1, SLC35B2, SLC35B3, SLC35B4, SLC35D1, SLC35E3, SLC35E4,
SLC35F1, SLC35F2, SLC35F5, SLC35G1, SLC37A1, SLC37A4, SLC38A12, SLC38A5, SLC38A6, SLC38A9, SLC39A1, SLC39A11, SLC39A14, SLC39A7, SLC3A1, SLC3A2, SLC40A1, SLC41A2, SLC41A3, SLC44A3, SLC45A3, SLC45A4, SLC46A3, SLC49A4, SLC4A7,
SLC50A1, SLC5A1, SLC5A8, SLC5A9, SLC61A1, SLC6A14, SLC6A17, SLC71A1, SLC7A7, SLC7A8, SLC7A9, SLC8A1, SLC8B1, SLC9A1, SLC9A3, SLC9A6, SLC9A8, SLC9A9, SLCO2A1, SLCO2B1, SLCO3A1, SLIRP, SLIT2, SLIT3, SLMAP,
SLTM, SMAD2, SMAD9, SMAP1, SMAP2, SMARCA1, SMARCA2, SMARCAD1, SMARCAL1, SMARCB1, SMARCC1, SMARCD1, SMC1A, SMC2, SMC4, SMC6, SMG7, SMIM11, SMIM15, SMNDC1, SMO, SMPD3, SMPD4, SMPDL3B, SMTN,
SMU1, SMYD2, SNAI2, SNAP23, SNAP29, SNAPC1, SNAPC3, SND1, SNF8, SNORC, SNRK, SNRNP200, SNRNP40, SNRPA, SNRPG, SNTB1, SNTB2, SNW1, SNX1, SNX13, SNX14, SNX17, SNX19, SNX2, SNX27,
SNX29, SNX3, SNX30, SNX5, SNX7, SNX9, SOCS3, SOCS4, SOCS5, SOCS6, SOD2, SORBS1, SORCS1, SORL1, SOS1, SOSTDC1, SOX13, SOX17, SOX9, SP1, SP110, SP2, SPAG1, SPAG5, SPAG9,
SPAST, SPATS2, SPATS2L, SPCS3, SPECC1L, SPG11, SPG7, SPHK1, SPI1, SPINT1, SPNS2, SPO11, SPOCK2, SPOCK3, SPON1, SPOP, SPOPL, SPP1, SPPL2A, SPPL3, SPRED2, SPRY1, SPRY2, SPRYD7, SPTAN1,
SPTLC1, SRBD1, SRC, SRCAP, SRD5A1, SREK1IP1, SRGAP1, SRGAP2, SRP54, SRP72, SRP9, SRPRB, SRRT, SRSF10, SRSF11, SRSF4, SRSF5, SRSF6, SRSF9, SRXN1, SS18, SS18L2, SSBP1, SSBP4, ssc-miR-1249,
ssc-miR-199b-5p, ssc-miR-30a-5p, ssc-miR-455-3p, ssc-miR-769-3p, SSH1, SSH3, SSPN, SSR1, SSR3, SST, SSTR5, ST13, ST14, ST3GAL2, ST3GAL3, ST3GAL5, ST6GAL1, ST6GAL2, ST6GALNAC2, ST6GALNAC4, ST6GALNAC6, ST7, ST7L, ST8SIA1, STAG1,
STAM, STAMBP, STARD3, STARD7, STAT2, STAT5A, STAT5B, STAU1, STAU2, STBD1, STEAP3, STIL, STIM2, STK17A, STK24, STK26, STK3, STK35, STK36, STK38, STMN2, STOM, STON2, STOX2, STRADB,
STRBP, STX16-NPEPL1, STX18, STX2, STX5, STXBP1, STXBP3, STXBP5, STXBP6, STYK1, STYX, SUCLA2, SUCLG2, SUCO, SUDS3, SUFU, SULF1, SULF2, SUN2, SUPT20H, SUPT3H, SUPT4H1, SUPT5H, SUPT7L, SUPV3L1,
SUSD6, SVEP1, SVIL, SYAP1, SYBU, SYCE2, SYF2, SYN2, SYNE1, SYNE2, SYNE4, SYNGAP1, SYNGR1, SYNJ1, SYNM, SYPL1, SYT1, SYT12, SYTL2, SZRD1, SZT2, TAB3, TADA1, TADA2A, TADA2B,
TADA3, TAF15, TAF4, TAF5L, TAL1, TANC2, TAOK2, TAPBPL, TAPT1, TARBP1, TARDBP, TASOR, TATDN2, TAX1BP3, TBC1D13, TBC1D15, TBC1D23, TBC1D30, TBC1D31, TBC1D5, TBC1D8B, TBC1D9, TBCK, TBL2, TBPL1,
TBX3, TBXAS1, TCAF1, TCEA1, TCEANC, TCF25, TCF4, TCN2, TCP1, TCTN1, TDG, TDP2, TDRD3, TEAD3, TEAD4, TEC, TEK, TENM1, TENT5C, TEP1, TERF1, TERF2, TERF2IP, TES, TESK1,
TET3, TEX10, TEX261, TEX264, TFAM, TFB1M, TFCP2L1, TFEC, TFF3, TFG, TFPI2, TFRC, TG, TGFB2, TGFBR1, TGFBR3, TGFBRAP1, TGM2, TGM3, THAP11, THAP5, THBS2, THNSL1, THOC1, THOC6,
THOC7, THRA, THRB, THSD4, THSD7A, THUMPD3, THY1, TIA1, TIAL1, TIMCC, TIMM21, TIMM50, TIMP1, TIPARP, TIPIN, TIPRL, TJP2, TKT, TLCD3A, TLDC2, TLE4, TLN1, TLR2, TLR5, TLR8,
TM2D2, TM2D3, TM4SF1, TM6SF1, TM7SF3, TMA7, TMBIM1, TMBIM4, TMC5, TMC7, TMCC3, TMCO1, TMED3, TMED4, TMED5, TMED8, TMEFF2, TMEM106B, TMEM115, TMEM127, TMEM128, TMEM131L, TMEM135, TMEM141, TMEM154,
TMEM165, TMEM167B, TMEM170A, TMEM175, TMEM176B, TMEM181, TMEM183A, TMEM184A, TMEM184B, TMEM184C, TMEM191C, TMEM203, TMEM209, TMEM214, TMEM231, TMEM245, TMEM248, TMEM254, TMEM255A, TMEM259, TMEM260, TMEM263, TMEM268, TMEM278, TMEM37,
TMEM39A, TMEM41A, TMEM41B, TMEM43, TMEM45B, TMEM62, TMEM63A, TMEM63B, TMEM65, TMEM67, TMEM68, TMEM70, TMEM87A, TMEM98, TMIGD1, TMLHE, TMOD3, TMPRSS2, TMPRSS4, TMTC1, TMTC2, TMTC3, TMUB1, TMX1, TMX3,
TMX4, TNFAIP3, TNFRSF11A, TNFRSF12A, TNFSF12, TNKS, TNPO1, TNPO3, TNRC18, TNRC6A, TNRC6B, TNRC6C, TNS1, TNS3, TNXB, TOM1L1, TOMM20, TOP1, TOP2B, TOR1AIP1, TOR3A, TOX, TOX3, TOX4, TP23,
TP53BP1, TP53INP2, TP53RK, TPI1, TPK1, TPP2, TPPP, TPPP3, TPRA1, TPX2, TRA2A, TRADD, TRAF1, TRAF3IP2, TRAF4, TRAF5, TRAK2, TRAM2, TRANK1, TRAPPC13, TRAPPC2L, TRAPPC4, TRAPPC8, TRAPPC9, TRARG1,
TRAT1, TRDMT1, TRERF1, TRIAP1, TRIB1, TRIM23, TRIM24, TRIM27, TRIM33, TRIM39, TRIM40, TRIM47, TRIM8, TRIM9, TRIP11, TRIT1, TRMT10A, TRMT112, TRMT13, TRMT2A, TRMT6, TRPA1, TRPC1, TRPC4AP, TRPM6,
TRPM7, TRPS1, TRRAP, TRUB1, TSC1, TSC22D2, TSEN15, TSHZ1, TSKU, TSLIG3A, TSNAX, TSPAN12, TSPAN13, TSPAN14, TSPAN2, TSPAN7, TSPYL1, TSPYL2, TST, TSTD1, TTBK1, TTC1, TTC14, TTC22, TTC28,
TTC3, TTC31, TTC33, TTC39A, TTC39B, TTC7B, TTC9C, TTK, TTL, TTLL1, TTLL10, TTLL5, TTYH3, TUBB4A, TUBG2, TUFT1, TUSC3, TUT7, TVP23C, TWF2, TWSG1, TXN2, TXNDC11, TXNDC12, TXNDC15,
TXNDC5, TXNL1, TXNRD2, TYMS, TYROBP, TYSND1, UAP1, UBA5, UBA6, UBALD1, UBALD2, UBAP2L, UBASH3B, UBE2A, UBE2B, UBE2H, UBE2N, UBE2Q1, UBE2Z, UBE3B, UBE3C, UBE4B, UBFD1, UBL5, UBL7,
UBP1, UBQLN4, UBR1, UBR2, UBR3, UBTD2, UBXN1, UBXN2B, UBXN4, UBXN7, UCP2, UFC1, UFD1, UFM1, UFSP2, UGP2, UHMK1, UHRF2, ULK1, UMPS, UNC50, UPF3B, UPK2, UPP1, UPRT,
UQCC2, UQCR10, UQCRC1, UQCRFS1, UROS, USF1, USF3, USO1, USP1, USP12, USP15, USP22, USP30, USP34, USP37, USP38, USP4, USP40, USP45, USP6NL, USP8, USPL1, UST, UTP11, UTP23,
UTP4, UXS1, VAC14, VAMP2, VAMP3, VAMP4, VAPA, VASH1, VASH2, VAX1, VBP1, VCAM1, VCAN, VCPIP1, VDR, VEGFA, VEGFD, VEZF1, VEZT, VGLL3, VHL, VIRMA, VKORC1, VKORC1L1, VLDLR,
VMA12, VMA21, VMP1, VPS13A, VPS13B, VPS13D, VPS28, VPS35, VPS35L, VPS37A, VPS39, VPS41, VPS53, VPS54, VPS72, VPS8, VRK1, VSIG10, VSIG4, VSIR, VSNL1, VSTM4, VTA1, VTI1A, VTN,
VWA5B2, WAPL, WARS1, WASF2, WASHC4, WASL, WBP1, WBP11, WBP1L, WDFY3, WDHD1, WDR12, WDR13, WDR19, WDR20, WDR26, WDR4, WDR43, WDR47, WDR48, WDR55, WDR59, WDR7, WDR70, WDR75,
WDR86, WDTC1, WFDC2, WHR1, WLS, WNK1, WNT2B, WRN, WSB2, WSCD1, WTAP, WWOX, WWP1, WWP2, WWTR1, XBP1, XK, XKR6, XPC, XPNPEP1, XPO1, XPO5, XPO6, XPO7, XPOT,
XPR1, XRCC5, XRN1, XRN2, YAP1, YBX1, YIPF1, YIPF2, YPEL1, YWHAG, ZBP1, ZBTB10, ZBTB11, ZBTB16, ZBTB20, ZBTB22, ZBTB33, ZBTB39, ZBTB41, ZBTB43, ZBTB47, ZBTB6, ZBTB7A, ZBTB7C, ZC3H13,
ZC3H14, ZC3H7A, ZCCHC14, ZCCHC17, ZCCHC2, ZCCHC24, ZCCHC7, ZDHHC14, ZDHHC16, ZDHHC17, ZDHHC2, ZDHHC20, ZDHHC3, ZDHHC9, ZFAND2B, ZFAND3, ZFAND5, ZFC3H1, ZFHX3, ZFP14, ZFP30, ZFP64, ZFPM2, ZFYVE1, ZFYVE21,
ZGPAT, ZKSCAN1, ZKSCAN8, ZMIZ1, ZMIZ2, ZMPSTE24, ZMYM2, ZMYM3, ZMYM4, ZMYM5, ZMYND11, ZMYND8, ZNF106, ZNF146, ZNF148, ZNF217, ZNF24, ZNF280B, ZNF280C, ZNF281, ZNF292, ZNF318, ZNF326, ZNF329, ZNF362,
ZNF384, ZNF398, ZNF436, ZNF445, ZNF462, ZNF507, ZNF516, ZNF536, ZNF565, ZNF606, ZNF609, ZNF618, ZNF664, ZNF703, ZNF706, ZNF75D, ZNF800, ZNF827, ZNF862, ZNRF3, ZRANB1, ZRANB2, ZSCAN29, ZSWIM5, ZSWIM6,
ZWILCH, ZXDC, ZYG11B, ZYX, ZZZ3

Genes annotated directly: confidence 2, Array (1065):
A0A287B6B5_PIG, A0A287BDP1_PIG, A0A5G2QCF0_PIG, A0A5G2QSM7_PIG, A2M, ABCB7, ABCE1, ABCG2A, ABHD16A, ABHD2, ABI1, ABI3BP, ABLIM1, ACLY, ACO2, ACOX1, ACP5, ACSL4, ACTG1, ACTN1, ACTN4, ACTR10, ACTR1A, ACTR2, ACTR3,
ACY1, ADAMDEC1, ADD3, ADGRE5, ADGRG7, ADNP, AFF4, AGFG1, AGPS, AGR2, AHCYL2, AHNAK, AIDA, AIMP1, AKAP11, AKAP13, AKR1A1, ALDH18A1, ALG10, ALG11, AMD1, AMOTL1, ANG, ANKIB1, ANKRD12,
ANKRD17, ANKRD9, ANPEP, ANTXR1, ANTXR2, ANXA11, ANXA4, ANXA5, AOC1, AP1G1, AP3M1, APEX1, APH1A, APLP2, ARCN1, ARF1, ARF6, ARFGAP3, ARFGEF2, ARHGAP35, ARHGAP42, ARHGAP5, ARHGEF9, ARID2, ARL6IP1,
ARL6IP6, ARPC1A, ARPC4, ARPC5, ARRDC4, ARVCF, ASCC2, ASCC3, ATAD1, ATAT1, ATF4, ATF6, ATF6B, ATF7IP, ATG4A, ATG5, ATP10B, ATP11B, ATP13A3, ATP1B1, ATP1B3, ATP2A3, ATP2B1, ATP5F1A, ATP5IF1,
ATP5MC2, ATP5PB, ATP6AP2, ATP6V0E1, ATP6V1A, ATP8, ATP8B1, ATRX, ATXN1, ATXN2, B4GALT1, B4GALT5, B4GAT1, BAG6, BAZ2B, BBX, BCAS1, BCL7C, BCLAF1, BIRC6, BMP4, BMPR1A, BMPR2, BNIP3L, BPI,
BPNT2, BRAF, BRD2, BRI3BP, BTBD7, BUB3, BZW1, C15orf48, C16orf72, C1QA, C1QB, C3, C5, C5orf51, C6, C9, CA1, CACUL1, CALCOCO2, CALD1, CALM1, CALU, CAP1, CAPN2, CAPZA2,
CAPZB, CASK, CAV1, CBFA2T2, CBX3, CCAR1, CCDC186, CCDC25, CCDC6, CCNB1, CCND2, CCNG1, CCNI, CCNT2, CCSER2, CD164, CD2AP, CD47, CD55, CD9, CDC27, CDC42, CDC45, CDC73, CDH17,
CDIPT, CDK4, CDKN1B, CDS2, CEBPZ, CETN2, CFB, CFH, CFI, CFLAR, CHMP2B, CHMP4A, CHRDL1, CKB, CKMT1A, CLCA4, CLDND1, CLEC2D, CLIC4, CLINT1, CLOCK, CLTC, CMPK1, CNGB1, CNIH4,
CNN3, CNOT1, CNOT6L, COL1A2, COL3A1, COL5A1, COL5A2, COL6A2, COPA, COPG1, COPZ1, COX5A, COX6A1, COX7A2L, CPD, CPEB2, CPNE3, CPSF3, CREB3L2, CREG1, CRIM1, CRISP1, CSDE1, CSNK2A1, CSTB,
CTDSPL, CTNNB1, CTSB, CTSC, CTSH, CTSS, CUL1, CUL3, CXCL12, CYB5B, CYBB, CYBRD1, CYLD, DAB2, DAD1, DAZAP2, DBNDD2, DCAF7, DCN, DCTN4, DDOST, DDR1, DDR2, DDX17, DDX6,
DECR1, DEGS1, DES, DIAPH2, DIMT1, DKC1, DLG1, DLG5, DNAJA2, DNAJC10, DNAJC3, DOCK8, DPM1, DPY30, DPYSL2, DR1, DSG2, DUOX2, DUSP1, DYNC1LI2, DYNLL2, DYNLRB1, DYRK1A, EBF1, ECE2,
EEF1B2, EFR3A, EGLN1, EI24, EIF1AY, EIF2A, EIF3H, EIF3L, EIF4A1, EIF4A2, EIF4E, EIF4EBP2, EIF4G1, EIF4G3, EIF5, EIF5A, EIF6, ELOVL5, EMC4, EMP2, ENPP1, ENTPD1, EPB41L4B, EPCAM, EPRS1,
EPS15, EPS8, ERAL1, ERCC3, ERGIC2, ERP44, ESD, ETV6, EWSR1, EXOC1, EXOC2, EXOC4, EXOSC7, F11R, F1RHI4_PIG, F1STV2_PIG, FAM135A, FAM3B, FAM3C, FBLN1, FBN1, FBXL20, FBXL5, FBXO21, FBXO32,
FBXO8, FCGBP, FCGRT, FDFT1, FEM1B, FERMT2, FGFR2, FH, FHIP2A, FLNB, FLOT1, FLRT3, FMOD, FNDC3B, FOXK2, FOXN3, FOXO3, FRMD6, FRS2, FRY, FRYL, FTL, FUBP1, FUCA1, FYCO1,
FYN, FZD5, G3BP1, GAB1, GABARAP, GALK2, GANAB, GET4, GFPT1, GGN, GHITM, GHSR, GJA1, GLG1, GLIPR1, GLT8D1, GLTP, GLUL, GMFB, GNA13, GNAI1, GNAI2, GNAI3, GOLGA7, GOLM1,
GOLPH3L, GOSR1, GOT2, GPA33, GPCPD1, GPM6B, GSC2, GSK3B, GSR, GTF2A2, H1-3, H2AC21, H3-3A, HACD2, HACD3, HADH, HDAC1, HECTD2, HEPACAM2, HIF1A, HIGD1A, HIPK1, HLA-DRA, HMBOX1, HMGCS1,
HMGN4, HNRNPA1, HNRNPA2B1, HNRNPC, HNRNPDL, HNRNPF, HNRNPK, HNRNPL, HNRNPUL1, HOOK3, HPGD, HPSE, HSD17B4, HSD17B8, HSP90AA1, HSP90AB1, HSP90B1, HSPA5, HSPB6, HSPD1, HTRA1, HUWE1, ID2, IDE, IDH2,
IDS, IFNGR1, IFRD1, IGBP1, IGF1, IGFBP5, IGFBP7, IKZF3, IL6ST, ILRUN, IPO5, IQGAP1, IRAK3, ISG12(A), IST1, ITGA1, ITGA2, ITGA6, ITM2C, ITPA, ITPR2, JMJD1C, JOSD1, KANK4, KARS1,
KCMF1, KCNMA1, KIDINS220, KIF2A, KIF5B, KIFBP, KIT, KLF3, KLF5, KLF6, KLHL24, KLHL28, KLHL9, KMO, KMT2A, KMT2E, KRAS, KRTCAP2, KYNU, LAMA2-2, LAMC1, LAPTM4A, LAPTM4B, LARP1, LBP,
LCLAT1, LCN8, LDHB, LENG8, LGALS3, LGALS4, LGALS8, LGALS9, LGALSL, LGMN, LIMA1, LIX1L, LMAN1, LMBRD2, LOC100127131, LOC100152536, LOC100154071, LOC100158121-2, LOC100512873, LOC100515348, LOC100515554, LOC100517166, LOC100519675, LOC100522887, LOC100524999,
LOC100621389-5, LOC100624648, LOC100624650, LOC100626318, LOC100739719, LOC102164863, LOC102165761, LOC110261265, LPAR1, LPCAT3, LRRC28, LRRIQ4, LTA4H, LY6G5B, LYZ, MAB21L3, MACF1, MAGT1, MAN1A2, MANEA, MAOA, MAP3K2, MAP4K3, MAPK1, MAPRE1,
MAPRE2, MATN4, MAX, MBNL1, MBNL3, MCCC2, MCL1, MDH1, MDH2, MDM2, MEA1, MEAF6, MECOM, MED13, MED13L, MED28, MED6, MEF2D, METAP2, MEX3C, MGAM2, MGAT4A, MICAL2, MICU2, MID1,
MIER3, MIR328, MKLN1, MLEC, MMADHC, MMP2, MORF4L1, MORF4L2, MPZL1, MRPL17, MRPS10, MRPS21, MSL3, MSMO1, MSN, MTCL2, MTDH, MTMR2, MUC2, MXD1, MYADM, MYH11, MYL12A, MYL9, MYO1D,
MYOF, NAA25, NACA, NARS1, NBN, NBR1, NCKAP1, NCOA1, NCOA3, NCOA6, NCSTN, ND3, ND4L, NDFIP2, NDRG1, NDUFA12, NDUFB8, NDUFS4, NDUFV2, NEDD4L, NELFCD, NF1, NFE2L1, NFE2L2, NFIB,
NIBAN1, NICN1, NID1, NIPAL1, NIPSNAP3A, NISCH, NKTR, NOP58, NOX1, NPTN, NR1I2, NR2F2, NRAS, NRP1, NSD3, NT5DC1, NUCKS1, NUDT4, NUDT7, NUFIP2, OAS2, ODF2, OGA, OLA1, OXSR1,
P4HA1, PABPC1, PABPN1, PAFAH1B1, PAK1, PAPOLA, PAPSS2, PARG, PARM1, PARP14, PARVA, PBX1, PBX2, PCBP1, PCBP2, PCLAF, PCMTD1, PCNA, PCYOX1, PDCD1LG2, PDCD6IP, PDE4D, PDE5A, PDE8A, PDGFRA,
PDHA1, PDIA3, PDIA4, PDIA6, PERP, PFKP, PFN2, PGAM1, PGAP1, PGRMC2, PHF20L1, PHIP, PHYH, PIAS1, PICALM, PIGR, PIK3C2A, PIK3C3, PIK3R1, PITPNB, PKIG, PKN2, PLCB4, PLD3, PLEKHA8,
PLOD2, PLP2, PLPP1, PLPP3, PLS1, PLS3, PLSCR4, PLXNC1, PNISR, PNP, PNRC2, POLR2F, POU2F1, PPA1, PPARG, PPARGC1A, PPIA, PPIB, PPIL3, PPM1A, PPM1B, PPP1CB, PPP1CC, PPP1R12A, PPP1R2,
PPP1R9A, PPP2CB, PPP2R1A, PPP2R1B, PPP3CA, PPP3CB, PPP4R2, PPP4R3B, PPT1, PPT2, PRCP, PRDM2, PRDX1, PRELID3B, PRELP, PRKAB2, PRKAR1A, PRKAR2A, PRKCA, PRKCI, PRORP, PRP4K, PRPF8, PRRC2C, PRSS36,
PRUNE2, PSAP, PSEN1, PSENEN, PSMA4, PSMB1, PSMB4, PSMB6, PSME3, PSP-I, PTBP3, PTEN, PTMA, PTP4A1, PTPN11, PTPN13, PTPRC, PUM2, PXK, PYGL, QDPR, QKI, R3HDM2, RAB10, RAB11A,
RAB11FIP2, RAB14, RAB18, RAB1A, RAB2A, RAB5A, RAB7A, RAB9A, RACK1, RAD23B, RAE1, RALBP1, RALGAPA1, RALGAPB, RAPH1, RB1CC1, RBBP7, RBM39, RBM47, RBMX, RC3H2, RCAN1, RDX, REEP3, REG3G,
RFK, RFX7, RGPD4, RGS5, RHBDD2, RHOU, RIOK3, RMND5A, RND3, RNF10, RNF13, RNF146, RNF150, RNF38, RNF4, RNPS1, ROCK2, RPAP2, RPL12, RPL19, RPL34, RPL36AL, RPL5, RPL6, RPL8,
RPN1, RPS12, RPS18, RPS24, RPS27, RPS6, RPS9, RPSA, RRAGA, RRBP1, RTN3, RUBCN, RYK, S100A11, SAT1, SC5D, SCARB2, SDC4, SDCBP, SDHA, SEC24D, SEC31A, SEC62, SEC63, SEL1L,
SELENOF, SELENOP, SEMA5A, SEPTIN7, SERBP1, SERINC1, SERP1, SERTAD2, SETBP1, SETD7, SF3B1, SF3B3, SFRP1, SGPL1, SH3BGRL2, SHOC2, SLA-11, SLA-2, SLA-6, SLA-DMA, SLA-DQA, SLA-DQB1, SLA-DRB1, SLAIN2, SLC16A1,
SLC25A24, SLC25A3, SLC2A3, SLC30A6, SLC30A9, SLC31A1, SLC38A2, SLC39A9, SLC44A1, SLC4A4, SLC60A1, SLC6A8, SLC9A2, SLK, SLPI, SMAD4, SMARCA5, SMC3, SMPDL3A, SNU13, SOD1, SORBS2, SORT1, SOS2, SP3,
SPARCL1, SPCS2, SPINK4, SPINT2, SPRED1, SPTLC2, SQLE, SQOR, SREBF2, SRF, SRGN, SRI, SRPK1, SRPRA, SRPX, SRRM2, SRSF1, SRSF2, SRSF3, SRSF7, SSB, ssc-miR-150, ssc-miR-181d-5p, ssc-miR-202-5p, ssc-miR-499-5p,
STAG2, STAM2, STAT1, STAT3, STIM1, STK17B, STRN, STT3A, STT3B, STX17, STX7, SUCLG1, SUMO2, SURF4, SUZ12, SYNCRIP, SYNJ2BP, SYNPO2, TAB2, TACC1, TAF1, TAF2, TAF9B, TAGLN2, TAOK1,
TAOK3, TAP1, TAX1BP1, TBCD, TBL1XR1, TC2N, TCF7L2, TEAD1, TENT5A, TET1, TET2, TGFBR2, THBS1, THOC2, THRAP3, TIMP2, TIMP3, TJP1, TLK1, TLR3, TLR4, TM4SF20, TM9SF2, TM9SF3, TM9SF4,
TMED10, TMED2, TMEM131, TMEM144, TMEM236, TMEM33, TMEM45A, TMEM47, TMEM54, TMEM9B, TMSB10, TMSB4X, TNC, TNFRSF1B, TNKS2, TOMM22, TOP2A, TP53INP1, TPCN1, TPD52, TPM1, TPM2, TPR, TPST1, TRA2B,
TRAK1, TRAM1, TRAPPC6B, TRIOBP, TRIP12, TSC22D1, TSC22D3, TSN, TSPAN3, TTC13, TUBA4A, TUBB, TUT4, TWF1, TXN, TXNIP, TXNRD1, U2SURP, UBA1, UBA3, UBAP2, UBB, UBD, UBE2J1, UBE2K,
UBE2L3, UBE2W, UBE4A, UBLCP1, UBN2, UBR4, UCHL3, UCHL5, UFL1, UGCG, UGDH, UGGT1, UGT1A6, UNC5B, UQCRC2, USP24, USP25, USP3, USP32, USP7, USP9X, UTRN, UVRAG, VAMP7, VAPB,
VCL, VCP, VDAC2, VDAC3, VIL1, VIPR1, VPS26A, VPS29, VPS36, VPS4B, WAC, WASHC5, WDR82, WIPF1, WIPF2, WSB1, XIAP, YBX3, YEATS2, YIPF3, YPEL5, YWHAH, YWHAQ, ZAR1, ZBTB17,
ZBTB38, ZBTB44, ZC3H15, ZC3HAV1, ZDHHC6, ZEB2, ZFP36L1, ZFP36L2, ZHX1, ZMAT2, ZNF207, ZNF644, ZNF652, ZNRF2, ZZEF1

Genes annotated directly: confidence 3, Array (76):
- A0A286ZUD7_PIG
- ACTA2 (actin alpha 2, smooth muscle)
- ACTB (actin beta)
- ACTG2 (actin gamma 2, smooth muscle)
- ANXA2 (annexin A2)
- APP (amyloid beta precursor protein)
- ARPC2 (actin related protein 2/3 complex subunit 2)
- ATP1A1 (ATPase Na+/K+ transporting subunit alpha 1)
- ATP5F1B (ATP synthase F1 subunit beta)
- ATP5MC1 (ATP synthase membrane subunit c locus 1)
- ATP6 (ATP synthase F0 subunit 6)
- B2M (beta-2-microglobulin)
- BSG (basigin)
- CFL1 (cofilin 1)
- CHP1 (calcineurin like EF-hand protein 1)
- CLCA1 (chloride channel accessory 1)
- COL6A1 (collagen type VI alpha 1 chain)
- COL6A3 (collagen type VI alpha 3 chain)
- COX1 (cytochrome c oxidase subunit I)
- COX2 (cytochrome c oxidase subunit II)
- COX3 (cytochrome c oxidase subunit III)
- CYTB (cytochrome b)
- DDX39B (DExD-box helicase 39B)
- EEF1A1 (eukaryotic translation elongation factor 1 alpha 1)
- EIF4H (eukaryotic translation initiation factor 4H)
- FCN2 (ficolin 2)
- FHL1 (four and a half LIM domains 1)
- FKBP1A (FKBP prolyl isomerase 1A)
- FN1 (fibronectin 1)
- GAPDH (glyceraldehyde-3-phosphate dehydrogenase)
- GNAS (GNAS complex locus)
- GPI (glucose-6-phosphate isomerase)
- GPX2 (glutathione peroxidase 2)
- HSPA8 (heat shock protein family A (Hsp70) member 8)
- IGF2 (insulin like growth factor 2)
- ITM2B (integral membrane protein 2B)
- JAK1 (Janus kinase 1)
- JCHAIN (joining chain of multimeric IgA and IgM)
- KRT20 (keratin 20)
- KRT8 (keratin 8)
- LAMP2 (lysosomal associated membrane protein 2)
- LOC100737113 (keratin, type I cytoskeletal 17)
- LUM (lumican)
- MAL2 (mal, T cell differentiation protein 2)
- MUC13 (mucin 13, cell surface associated)
- ND1 (NADH dehydrogenase subunit 1)
- ND2 (NADH dehydrogenase subunit 2)
- ND4 (NADH dehydrogenase subunit 4)
- ND5 (NADH dehydrogenase subunit 5)
- NFAT5 (nuclear factor of activated T cells 5)
- NUDT3 (nudix hydrolase 3)
- OLFM4 (olfactomedin 4)
- PAK2 (p21 (RAC1) activated kinase 2)
- PGK1 (phosphoglycerate kinase 1)
- PGM5 (phosphoglucomutase 5)
- PI3 (peptidase inhibitor 3)
- PKM (pyruvate kinase M1/2)
- REG4 (regenerating family member 4)
- RPL4 (ribosomal protein L4)
- RPS3 (ribosomal protein S3)
- RPS4X (ribosomal protein S4 X-linked)
- SDHB (succinate dehydrogenase complex iron sulfur subunit B)
- SLC25A5 (solute carrier family 25 member 5)
- SLC26A3 (solute carrier family 26 member 3)
- SLC44A4 (solute carrier family 44 member 4)
- SON (SON DNA and RNA binding protein)
- SPARC (secreted protein acidic and cysteine rich)
- ssc-miR-10a-5p
- SSR2 (signal sequence receptor subunit 2)
- TAGLN (transgelin)
- TMBIM6 (transmembrane BAX inhibitor motif containing 6)
- TMEM59 (transmembrane protein 59)
- TSPAN1 (tetraspanin 1)
- VIM (vimentin)
- YWHAB (tyrosine 3-monooxygenase/tryptophan 5-monooxygenase activation protein beta)
- YWHAZ (tyrosine 3-monooxygenase/tryptophan 5-monooxygenase activation protein zeta)
